microRNA set: hydrogen peroxide metabolic process (GO:0042743)
Species: Rattus norvegicus
Database: miEAA, GO Annotations indirect mature

microRNAs (1):
rno-miR-145-5p
